Organism: Caenorhabditis elegans
Source: WormBase phenotype annotations

Genes whose perturbation gives this phenotype (2):
- acer-1 (Acetyl-CoA hydrolase): (allele) WBPaper00046534
- him-8 (C2H2-type domain-containing protein): (allele) WBPaper00066950

Phenotype: meiotic DNA double strand break formation increased
Animals exhibit an increase the creation of double-strand breaks that occur during meiosis that may result in the initiation of meiotic recombination.
Identifier: WBPhenotype:0002503
Parent terms: is a meiotic DNA double strand break formation variant
